Set: haloperidol BOSS
Species: Homo sapiens
Database: Enrichr library DSigDB
Set type: genes related to a drug: targets, kinase assay hits, perturbation signatures and literature links
Resource: http://tanlab.ucdenver.edu/DSigDB/DSigDBv1.0/

Genes (80):
- HOMER1 (homer scaffold protein 1)
- GFAP (glial fibrillary acidic protein)
- CDT1 (chromatin licensing and DNA replication factor 1)
- CYREN (cell cycle regulator of NHEJ)
- HTR7 (5-hydroxytryptamine receptor 7)
- CYP3A4 (cytochrome P450 family 3 subfamily A member 4)
- PRL (prolactin)
- CHRM4 (cholinergic receptor muscarinic 4)
- TNFRSF13C (TNF receptor superfamily member 13C)
- GRIN2B (glutamate ionotropic receptor NMDA type subunit 2B)
- DRD3 (dopamine receptor D3)
- NGF (nerve growth factor)
- BORA (BORA aurora kinase A activator)
- MAPK3 (mitogen-activated protein kinase 3)
- P2RY2 (purinergic receptor P2Y2)
- GRM2 (glutamate metabotropic receptor 2)
- IL1B (interleukin 1 beta)
- IL6 (interleukin 6)
- ATP8A2 (ATPase phospholipid transporting 8A2)
- DRD2 (dopamine receptor D2)
- CASP3 (caspase 3)
- NR1I2 (nuclear receptor subfamily 1 group I member 2)
- DECR1 (2,4-dienoyl-CoA reductase 1)
- ACIN1 (apoptotic chromatin condensation inducer 1)
- CD52 (CD52 molecule)
- HTR1A (5-hydroxytryptamine receptor 1A)
- EPHB2 (EPH receptor B2)
- REG3A (regenerating family member 3 alpha)
- NR4A1 (nuclear receptor subfamily 4 group A member 1)
- SLC7A1 (solute carrier family 7 member 1)
- HTR2A (5-hydroxytryptamine receptor 2A)
- CA3 (carbonic anhydrase 3)
- DDR2 (discoidin domain receptor tyrosine kinase 2)
- TDP1 (tyrosyl-DNA phosphodiesterase 1)
- EFEMP2 (EGF-like fibulin extracellular matrix protein 2)
- SLC25A20 (solute carrier family 25 member 20)
- PDE10A (phosphodiesterase 10A)
- LDHA (lactate dehydrogenase A)
- MTOR (mechanistic target of rapamycin kinase)
- HTR2B (5-hydroxytryptamine receptor 2B)
- PRDX2 (peroxiredoxin 2)
- NRG1 (neuregulin 1)
- CYP2D6 (cytochrome P450 family 2 subfamily D member 6 (gene/pseudogene))
- EGF (epidermal growth factor)
- HAL (histidine ammonia-lyase)
- ANG (angiogenin)
- NR3C2 (nuclear receptor subfamily 3 group C member 2)
- PRCP (prolylcarboxypeptidase)
- ACHE (acetylcholinesterase (Yt blood group))
- PR@
- PLXNA3 (plexin A3)
- AGT (angiotensinogen)
- TACR2 (tachykinin receptor 2)
- IDE (insulin degrading enzyme)
- NPPB (natriuretic peptide B)
- BCL2 (BCL2 apoptosis regulator)
- SIGMAR1 (sigma receptor chaperone 1)
- GMNN (geminin DNA replication inhibitor)
- IL4 (interleukin 4)
- PPP1R1B (protein phosphatase 1 regulatory inhibitor subunit 1B)
- HTT (huntingtin)
- AATF (apoptosis antagonizing transcription factor)
- INS (insulin)
- HTR1D (5-hydroxytryptamine receptor 1D)
- KCNH2 (potassium voltage-gated channel subfamily H member 2)
- ZNF234 (zinc finger protein 234)
- MAOB (monoamine oxidase B)
- CYP2C8 (cytochrome P450 family 2 subfamily C member 8)
- DRD1 (dopamine receptor D1)
- CNR1 (cannabinoid receptor 1)
- HK1 (hexokinase 1)
- CYGB (cytoglobin)
- EGFR (epidermal growth factor receptor)
- AQP2 (aquaporin 2)
- HLP (hyperkeratosis lenticularis perstans)
- AR (androgen receptor)
- HTR4 (5-hydroxytryptamine receptor 4)
- BDNF-AS (BDNF antisense RNA)
- GCH1 (GTP cyclohydrolase 1)
- SLC6A3 (solute carrier family 6 member 3)
